Organism: Mus musculus
Source: Enrichr library MGI Mammalian Phenotype 2017
Set type: genes associated with a phenotype

Genes (233):
Ptpra Ercc2 Fgfr4 Cert1 Mbd4 Terc Mad2l1 Apbb1 Adar Rad54l Hus1 Ppp1r15a Cd44 Ercc6 Slc12a6 Ing1 Syt7 Mapk14 Rtel1 Pabpc1l Atmin Hgs E2f3 Ttll5 Apc
Chek2 Pml Icam1 Prdx3 Eif2ak3 Pmp22 Dkc1 Dot1l Lmna Sgms2 Hspg2 Fen1 Lats1 Lrpap1 Shc1 Eif2ak2 Slc1a2 Arrdc1 Fkbp8 Rbm47 Zbtb32 Cimap3 Tdrd5 Tax1bp1 Slc7a1
Ash2l S1pr3 Ehmt2 Mpi Alkbh1 Pms2 Cdk5rap1 Pip5k1c Sv2a Pmm2 Cdkn2b Itgb1 Mbtps1 Lzts1 Cdkn2a Rhob Hspa1b Lin28a E2f2 Ncoa6 Ncstn Nxn Hsd17b12 Shh Gria2
Gadd45a Clasp2 Arnt2 Mnt Xrcc6 Ube4b Muc2 Pfn2 Xpa Rigi Xrcc4 Rps6 Hmgn1 Trip11 Mir34a Irak1 Nqo1 Sptan1 F2r Stim1 Wrn Hif1an Map3k15 Scarf1 Bub1b
Slc25a25 Clp1 Hspa1a Itga4 Cysltr1 Vim Pex7 Arfrp1 Cpap Piwil2 Sall4 Gopc Cdk2ap1 Mia3 Aifm1 Itpa Atad5 Htatip2 Bcar1 Ikbkb Mtss1 Glrx Hsph1 Snapin Trpm7
Bace2 App Slc26a2 Lmx1a Dnm1l Ing2 Chuk Fmn1 Casp9 Phip Smap1 Zc3hav1 Atat1 Mthfd1 Qtrt1 Ptpn13 Dnm2 Ehd1 Cd79a Dph1 Brca2 Noa1 Kif18a Eif6 Ryr1
Tent2 Wdpcp Ccm2 Ikbke Trp53bp1 Pik3ca Igf2bp1 Mdm2 Tdrkh Ap2m1 Eps8 Cbx8 Lamp2 Dad1 Oma1 Ern1 Lig4 Pex13 Irak4 Slco2a1 Cul1 Cdkal1 Eif4ebp1 Nnt Rassf1
Mxi1 Panx1 Fanca Sirt3 Slc27a2 Ep300 Appl2 Setd1a Jak2 Itpr1 Thap11 Ccne1 Tab1 Gadd45g Ptk2 Pink1 Eif4e Tut4 Scamp1 Mdm4 Bace1 Nfkbia Chmp5 Stk11 Atf6
SULT1D1P Cdkn1a Samhd1 Picalm Ltbp4 Arid3a Zmpste24 Clcn5 Ctbs Faap20 Stc2 Med24 Ncoa3 Ccdc47 Brip1 Pitrm1 Slc15a2 Rpl24 Orai1 Cpeb4 Ksr1 Eef2 THUMPD3-AS1 Traf2 Smurf2
Sult1a1 Htt Sod2 Pten Pdia3 Flnb Stat1 Calr

Gene set: MP:0005621 abnormal cell physiology
